GO term: nuclear mRNA surveillance of mRNA 3'-end processing
Species: Homo sapiens
Database: Gene Ontology annotations
Description: The set of processes involved in identifying and degrading mRNAs with incorrectly formed 3'-ends within the nucleus.
Identifier: GO:0071031
Synonyms: nuclear mRNA catabolic process of mRNA with aberrant 3'-ends; nuclear mRNA quality control of mRNAs with aberrant 3'-ends
Parent terms: is a nuclear mRNA surveillance
Aspect: biological process
Evidence codes: IBA biological aspect of ancestor

Genes annotated directly (2):
- DIS3 (DIS3 exosome endoribonuclease and 3'-5' exoribonuclease): involved in, IBA
- ZCCHC7 (zinc finger CCHC-type containing 7): involved in, IBA
